Organism: Homo sapiens
Source: Enrichr library Rummagene kinases
Set type: gene sets mined from supplementary tables of open-access papers
Resource: https://rummagene.com/

Genes (235):
ABCC8, ACIN1, AHNAK, ANKRD17, ANO1, ARHGAP8, ARVCF, AURKB, BCAR1, BECN1, BIN2, BIRC6, BRSK2, BUB1B-PAK6, BUD13, CAMSAP1, CCDC57, CCDC89, CCDC93, CFTR, CHD4, CHD7, CLIC1, COL4A6, CSNK1D,
CSNK1G1, CSPG4, CTDP1, CYB5A, CYB5R2, DBN1, DDX23, DHX9, DMRT3, DOK3, DRC2, DSP, EEF1B2, EHD1, EHMT2, ENO2, EP300, EPB41L2, EPS15L1, FAM117B, FARP1, FBRSL1, FBXO32, FLVCR1, FPR1,
FRS2, FYB1, FYCO1, GOLGA3, GPRIN1, GYS2, HAL, HBEGF, HDAC4, HERC2, HOXB13, HPS6, ILF2, INVS, IRS1, JUND, KAT7, KIF13A, KLF5, KMT2D, LARP1, LRRTM2, MACF1, MANEA, MAP1A,
MAP1S, MAP2, MAP3K6, MAP7D2, MBD1, MCTP2, MDC1, MFF, MICA, MICB, MKI67, MLXIPL, MOGS, MOXD1, MTMR2, MUC16, MUC17, MUC19, MUC3A, MUC3B, MUCL3, MYH1, MYH9, MYO3B, N4BP2,
NECAP1, NEO1, NFX1, NHERF2, NOL4L, NOP2, NSF, NTAQ1, NUMA1, OR2T2, OR2T35, PAK6, PALM2AKAP2, PCDHB10, PCDHB9, PCF11, PDLIM7, PHC3, PHF20L1, PJA1, PKP2, PLCH1, PLEKHA7, PLEKHG3, PLEKHO1,
PNPLA6, PODNL1, POLR2M, PPFIA3, PPM1D, PPRC1, PRAG1, PRDM16, PRKCA, PTK7, RAD21, RANGAP1, RAPGEF6, RASAL2, RASGRF2, RBL2, RBM10, RBM26, RFX7, RIMS2, RMI1, RNF11, RNF20, RNF40, RPRD2,
RRP1, SAMD1, SAMD15, SAMHD1, SAP18, SDC3, SEC14L1, SELPLG, SHROOM4, SLC4A2, SLCO5A1, SMARCA2, SNAI2, SNX17, SORL1, SOX5, SPAG9, SRRM2, SUPT6H, SYNM, TAB2, TAB3, TAF1, TAF1L, TBC1D13,
TCOF1, TMEM51, TNS3, TOX4, TPRN, TRAK1, TSC1, TTN, TXLNA, TYW5, UBR4, UNC5C, USP10, VAPA, WDR20, WDR44, WDR55, YTHDF1, ZBTB20, ZBTB46, ZFAND3, ZFHX2, ZFP14, ZFP2, ZFP30,
ZFP41, ZFP82, ZKSCAN8, ZNF106, ZNF117, ZNF136, ZNF250, ZNF263, ZNF267, ZNF287, ZNF318, ZNF329, ZNF333, ZNF367, ZNF395, ZNF429, ZNF471, ZNF490, ZNF557, ZNF558, ZNF585A, ZNF585B, ZNF595, ZNF605, ZNF629,
ZNF708, ZNF716, ZNF718, ZNF726, ZNF728, ZNF732, ZNF836, ZNF841, ZNF880, ZNF90

Gene set: PMC9700786-41467 2022 34980 MOESM5 ESM.xlsx-14-3-3 CHK2 Thr Hi-P-Unnamed 2 CHEK2
Study: PMC9700786
